Gene list: TAE1
Species: Saccharomyces cerevisiae
Database: YeastEnrichr library PPI Hubs BioGRID 2018
Set type: interaction partners of the named gene

Genes (158):
GMDS, ZBED1, PSMC6, RABAC1, XIAP, MAPK1IP1L, RBPMS, TVP15, GIS2, HUA2, PHC2, SPERT, TDO2, HPRT1, SSSCA1, THAP1, QNS1, ENOX2, HSPA9, SAMD3, FBF1, CTA1, PRPS1, TIF4631, SSX2IP,
AGTRAP, PTS, UGP2, KLHL2, SOD2, SMN2, RBMX, SSB2, ABI3, SH3GLB1, ILV1, NMNAT1, QKI, HSD17B14, CCDC33, TRIM32, REEP6, PSME3, HOMER3, ACTB, KHDRBS2, PBP2, TRIM69, ZBTB8A, JAKMIP2,
MYD88, CFL2, CAP2, CEP44, CMTM5, C1ORF50, SYCE1, LEU9, SF3B4, IMPDH2, CEP55, COIL, SIAH1, YPL088W, NNR2, RIB4, HNRNPC, EFHC2, SER33, ERVK3-1, CTT1, UBA4, MX1, TNIP1, FTL,
TRIM55, HHT2, PIS1, YOR192C-A, RAD54B, RKI1, TRIM38, MAC1, KHDRBS3, SNZ3, PLSCR3, PUF60, FAM118A, SEC18, ZBTB26, CAT2, BTS1, RNF40, RPN11, CBS, UPP2, RBMY1F, ACTG1, TMEM239, ZNF212,
CEP70, PNC1, KCTD4, GSTA4, PCH2, HHT1, CHA4, PST2, RCBTB2, RPIA, YIP3, DAZAP2, LDHB, DNAJA3, NFYA, DNM1, DNPEP, TRAF5, YHR112C, NECAB2, UBE2I, DTX2, CDD1, HSP26, MCO14,
SLF1, RNF5, NME1, LAP3, SRO9, YJL218W, PPCDC, GNMT, TFCP2, RTN4, HHF1, ZNF471, STAC3, SPOP, BFR1, TRAF4, UBXN11, APE4, SNA3, FOL2, BLMH, FATE1, DIG1, NAB2, DFP3,
RNQ1, HHF2, DMRTB1, CEP76, SNO1, LSM3, AIMP2, PYCRL
